# adult midgut region R5

Organism: Drosophila melanogaster
Source: Alliance of Genome Resources curated wild-type expression

Region of the adult midgut that corresponds to an ascending segment of the midgut that joins the hindgut. It is composed of an anterior region containing enterocytes with a typical columnar morphology, containing lipid vesicles and a posterior region which contains fewer cells with a smoothed brush border.

Genes expressed here (2):
- upd3 (unpaired 3): (adult stage, in situ reporter) PMID:23733344
- rk (rickets): (adult stage, in situ reporter) PMID:30344016

Identifier: FBbt:00110905
Synonyms: adult midgut P4 region; adult midgut posterior 4 region
Parent terms: is a adult midgut region; part of adult posterior midgut
